Organism: Homo sapiens
Source: ChEA3 tissue library, retina
Content: genes co-expressed with the factor in samples of this tissue

Co-expressed genes (300):
POLR2M, MOSMO, CLPX, APH1B, ZNF287, ARPIN-AP3S2, TMEM87A, VAPA, NSMCE3, BNIP2, DIS3L, ZFAND6, MAPK6, EIF1AX, RRN3, EID1, SELENOT, EID2B, FEM1B, PLEKHB2, TDRD3, COQ7, ATAD1, TTC1, FBXL3,
ZNF625-ZNF20, TVP23B, MTM1, KDM8, SBDSP1, ENOPH1, ABHD13, PLEKHO2, CAPZA2, C6orf120, PLEKHF2, EID2, SUCLA2, CLDN12, COPS4, AKAP10, YIPF5, ASB7, CGRRF1, ZNF14, AIMP1, RANBP6, COPS8, ARFIP1, UFL1,
UFSP2, RP11-745O10.4, CPEB4, CLEC4A, AKTIP, PCGF5, BAG5, PDPK1, TSPYL1, PYURF, SBDS, BTBD10, LYSMD3, SLC30A9, ERLIN2, UQCRC2, RP13-33H18.1, RSL24D1, NDFIP2, POLR2C, FAM174A, FBXO33, TIMM29, RDH14, ADO,
COX11, BBS10, AC092646.2, LPIN2, SPART, SETD3, PDCD7, TVP23C-CDRT4, PSMD10, CDC37L1, GOLGA7, SELENOF, RAMAC, UNC50, IFT46, CCPG1, GPN3, ZNF229, ACBD5, SELENOS, RAB8B, UBE3A, URI1, CTC-359D24.3, ATP6V1H,
COQ10B, HECTD1, IFT70A, DENND4A, PET117, SGPP1, ABHD17B, MAP2K4, RNF19A, SVIP, PEBP1, ZBTB14, ATP6V1D, PNPLA8, MFAP1, RP13-88F20.1, PTEN, USP38, ZBTB6, INTS14, ANKMY2, ATP6V1A, NALCN, ZNF564, SLC30A5,
CDR2, ADPRM, UBE2Q2, NOAZFP, RP11-632K20.7, AC074141.1, CREBL2, NDUFAF1, RAB18, LA16C-306E5.2, RP11-162P23.2, HSPA13, AMD1, MPHOSPH6, GSPT2, PDCL, TSPAN3, RP11-849F2.7, CLIP4, CHIC1, AFG3L2, MAP2K1, KRT18P33, CTD-3092A11.3, ST20-MTHFS,
PDE8A, TPMTP1, CEP20, UQCC4, SCOC, FAM187A, BAG4, EAPP, EMC2, RPL23AP97, RHOBTB3, CYLD, PRKAR1A, DCPH1, COPS2, MRPL35, ACOX1, NPTN, RP11-54D18.2, RNF141, DNAAF19, MPI, MICU3, UBR1, OSGIN2,
TPT1P6, KLHDC1, MKRN2, MAT2B, ADD3, HNRNPH2, JDP2, CISD2, CTD-3092A11.1, ERLEC1, TRAJ9, USP12PY, STK39, SARAF, SLC25A5P1, BORCS7, NUDT12, ATP5F1C, CYCS, TCP10L, FAM120AOS, ARL6IP1, PHAX, GLO1, RP11-494M8.1,
GLUD1, GSKIP, MAP9, ACBD3, HADHB, ACSL3, ZNF534, PFKFB2, UQCRFS1P1, MRPL46, FYTTD1, DNAJB4, MTDH, TADA2B, MYNN, GHITM, GUCY2F, ANKRD12, TLCD5, CH17-478G19.2, ZFYVE27, RPL3P2, UBL3, MESD, AC013429.4,
IMPA1, FBXW11, TRAJ38, NKAPL, KAT8, RP11-665C16.9, PDZD8, TEF, IFIT5, NDUFV2P1, HELQ, CCDC87, ZNF174, RPRD1A, MSANTD4, ZBTB22, ARMC10P1, RFK, RAB2A, ACTR6, ZDHHC2, ZNF823, BIVM-ERCC5, DDO, ZNF263,
ST13P6, ABCD3, TRAJ24, FBXO34, CHD9, TIGD7, AK6, SYDE2, IER3IP1, ZFP1, KLHL15, THAP10, GOLGA5, ZNF12, TIGD4, EXOC8, TRIM23, ARL1, TRIP11, SCML1, PPM1B, RPL34P34, LL0XNC01-221F2.2, AC005251.3, AC004076.9,
PGM2, SEC62, RP3-400B16.2, MEGF9, C1D, MINAR1, WBP4, ALDH6A1, GLUL, SETP3, MNS1, ZRANB1, PSMC2, IRF2BP1, DLD, RP11-134K13.2, UBR7, NPM1P8, CCDC43, RP11-343C2.11, MRPL50, TMEM62, RP3-380C13.2, FAM114A2, TTC39C

Transcription factor: ZNF597 (zinc finger protein 597)
